Organism: Homo sapiens
Source: DISEASES (Jensen lab), knowledge channel; confidence from 1 to 5

Genes annotated directly: confidence 5, MedlinePlus (18):
SLC39A14, CACNA1S, ATP7B, SLC30A10, GNA11, GPHN, PRNP, TFR2, MOCS2, HJV, SLC40A1, MOCS1, SCN4A, TRPM6, HFE, HAMP, ATP7A, CASR

Further genes annotated to more specific terms (1):
- ALPL (alkaline phosphatase, biomineralization associated)

Term: metal metabolism disorder
An inherited metabolic disorder that involves metabolic disturbances in the processing or distribution of dietary minerals.
Identifier: DOID:896
Synonyms: inborn metal metabolism disorder; Metal Metabolism, Inborn Error; Metal Metabolism, Inborn Errors
Parent terms: is a inherited metabolic disorder
Child terms with annotated genes: primary hypomagnesemia (1); hypermanganesemia with dystonia (2); autosomal dominant hypocalcemia (2); molybdenum cofactor deficiency (3); familial periodic paralysis (2); hypophosphatasia (1); Menkes disease (1); hemochromatosis (5); Wilson disease (2)
